GO term: L-aspartate:2-oxoglutarate transaminase activity
Species: Macaca mulatta
Database: Gene Ontology annotations
Description: Catalysis of the reaction: L-aspartate + 2-oxoglutarate = oxaloacetate + L-glutamate.
Identifier: GO:0004069
Synonyms: L-aspartate:2-oxoglutarate aminotransferase activity
Parent terms: is a amino acid transaminase activity
Aspect: molecular function
Evidence codes: IBA biological aspect of ancestor; IEA electronic annotation

Genes annotated directly (3):
- GOT1 (glutamic-oxaloacetic transaminase 1): enables, IEA; IBA
- GOT1L1 (glutamic-oxaloacetic transaminase 1 like 1): enables, IBA; IEA
- GOT2 (glutamic-oxaloacetic transaminase 2): enables, IBA; IEA
